Organism: Mus musculus
Source: MSigDB 2026.2.Mm, GO biological process

Members (125):
Adipor1, Agap2, Agtr1a, Bcl3, Calm1, Calm2, Calm3, Camk2a, Cav1, Ccl5, Cdk5, Cdk5r1, Cish, Clec12b, Cntf, Cpap, Crlf2, Crlf3, Cxcl5, Cyp1b1, Dab1, Dot1l, Egf, Elp2, Ep300,
Ephb2, Erbb4, Ercc6, F2r, Fam3c, Gadd45a, Gbp7, Gfra2, Ggnbp2, Gh, Ghr, Hes1, Hes5, Hgs, Hmga2, Ifnar1, Ifng, Il10, Il10ra, Il10rb, Il12a, Il12b, Il12rb1, Il12rb2, Il23a,
Il23r, Il24, Il3, Il5, Il6, Il7r, Il9, Jak1, Jak2, Kit, Lep, Leprot, Lif, Mgat5, Mir301, Mst1, Neurod1, Nf2, Nlk, Nmi, Notch1, Parp14, Pias1, Pias2, Pias3,
Pias4, Pibf1, Pigu, Pparg, Prl, Prl2a1, Prl2b1, Prl2c1, Prl2c2, Prl2c3, Prl2c5, Prl3b1, Prl3c1, Prl3d1, Prl3d2, Prl4a1, Prl5a1, Prl6a1, Prl7a1, Prl7a2, Prl7b1, Prl7c1, Prl7d1, Prl8a6, Prl8a8,
Prl8a9, Prlr, Ptk2b, Ptpn2, Ptprc, Ptprd, Ptprt, Rac1, Ret, Sac3d1, Sh2b3, Socs1, Socs2, Socs3, Stat1, Stra6, Tbx1, Tgfb1, Tlr2, Traf3ip1, Tslp, Tyk2, Usp1, Vhl, Wdr48

Gene set: GOBP_REGULATION_OF_RECEPTOR_SIGNALING_PATHWAY_VIA_STAT
regulation of receptor signaling pathway via STAT
Exact source: GO:1904892
